microRNA set: protein urmylation (GO:0032447)
Species: Homo sapiens
Database: miEAA, GO Annotations indirect mature

microRNAs (124):
hsa-miR-25-5p, hsa-miR-3188, hsa-miR-34a-3p, hsa-miR-3154, hsa-miR-6867-3p, hsa-miR-4314, hsa-miR-7515, hsa-miR-326, hsa-miR-383-3p, hsa-miR-550b-2-5p, hsa-miR-3184-5p, hsa-miR-5584-5p, hsa-miR-6804-5p, hsa-miR-6743-3p, hsa-miR-6887-3p, hsa-miR-30b-3p, hsa-miR-9500, hsa-miR-6825-5p, hsa-miR-3977, hsa-miR-370-5p, hsa-miR-3622b-3p, hsa-miR-4455, hsa-miR-3689b-3p, hsa-miR-3714, hsa-miR-3192-5p,
hsa-miR-4728-5p, hsa-miR-5196-5p, hsa-miR-3160-3p, hsa-miR-3065-3p, hsa-miR-658, hsa-miR-8069, hsa-miR-4713-5p, hsa-miR-6785-5p, hsa-miR-4747-5p, hsa-miR-617, hsa-miR-4668-5p, hsa-miR-7851-3p, hsa-let-7g-3p, hsa-miR-6795-3p, hsa-miR-3202, hsa-miR-6765-3p, hsa-miR-377-5p, hsa-miR-6765-5p, hsa-miR-3179, hsa-miR-6891-3p, hsa-miR-4521, hsa-miR-3180-5p, hsa-miR-7-5p, hsa-miR-423-5p, hsa-miR-4793-3p,
hsa-miR-550a-3p, hsa-miR-4487, hsa-miR-6072, hsa-miR-3689a-3p, hsa-miR-4251, hsa-miR-588, hsa-miR-4718, hsa-miR-629-3p, hsa-miR-3929, hsa-miR-520a-5p, hsa-miR-4646-5p, hsa-miR-1304-5p, hsa-miR-6770-5p, hsa-miR-1207-3p, hsa-miR-6506-5p, hsa-miR-6883-5p, hsa-miR-4701-5p, hsa-miR-1470, hsa-miR-30a-5p, hsa-miR-6499-3p, hsa-miR-550b-3p, hsa-miR-3190-5p, hsa-miR-330-3p, hsa-miR-7703, hsa-miR-24-3p,
hsa-miR-3622a-3p, hsa-miR-7109-3p, hsa-miR-4537, hsa-let-7a-2-3p, hsa-miR-204-3p, hsa-miR-4688, hsa-miR-4524b-3p, hsa-miR-3662, hsa-miR-490-3p, hsa-miR-330-5p, hsa-miR-4304, hsa-miR-3675-3p, hsa-miR-6743-5p, hsa-miR-514a-5p, hsa-miR-3617-3p, hsa-miR-525-5p, hsa-miR-218-2-3p, hsa-miR-3975, hsa-miR-4469, hsa-miR-619-5p, hsa-miR-152-5p, hsa-miR-4284, hsa-miR-6516-5p, hsa-miR-1273h-5p, hsa-miR-455-3p,
hsa-miR-182-3p, hsa-miR-597-3p, hsa-miR-5186, hsa-miR-1253, hsa-miR-605-3p, hsa-miR-2467-5p, hsa-miR-149-3p, hsa-miR-765, hsa-miR-6787-3p, hsa-miR-6884-5p, hsa-miR-6799-5p, hsa-miR-4779, hsa-miR-1324, hsa-miR-7106-5p, hsa-miR-6779-5p, hsa-miR-3689c, hsa-miR-6780a-5p, hsa-miR-6826-3p, hsa-miR-485-5p, hsa-miR-6086, hsa-miR-4667-3p, hsa-miR-4478, hsa-miR-558, hsa-miR-6835-3p
